Organism: Caenorhabditis elegans
Source: WormEnrichr library Anatomy AutoRIF
Set type: genes linked to the term through PubMed papers that mention both

Genes (156):
let-711, egl-6, ser-1, sqv-6, ccr-4, cyl-1, fkh-9, irk-1, rme-2, lin-11, ife-3, eral-1, cbp-1, puf-8, fem-3, tra-1, gcy-35, mig-38, cct-2, goa-1, vglu-2, sup-26, fog-3, nck-1, osm-6,
lin-39, sex-1, ceh-40, panl-2, swsn-1, nol-58, spe-29, dpy-7, gpa-7, spe-9, ham-1, unc-5, egl-1, ina-1, dre-1, nhl-2, spe-8, gly-14, daf-12, fog-2, set-4, mes-4, dat-1, fer-1, cyp-25A1,
ham-2, ins-18, spe-44, ugt-41, elt-2, sdn-1, amx-2, lin-12, ast-1, wdr-5.2, avr-14, unc-62, cdc-25.3, elt-7, srb-13, set-1, lin-29, parn-1, mes-3, dpy-13, mig-15, hyl-2, clh-3, parn-2, mes-6,
pdfr-1, unc-40, fos-1, hst-3.2, daf-2, nlp-3, swip-10, tra-2, mab-3, ugt-18, pgl-1, cyp-33C8, eat-4, ham-3, pha-4, unc-7, ceh-43, tsp-17, dop-3, cyp-13A12, sir-2.1, hbl-1, daf-7, gly-12, pdf-1,
pat-2, sem-4, F46C5.9, wdr-5.1, tln-1, spe-19, ced-9, lon-2, grk-2, mes-2, max-2, dpy-21, ugt-19, gld-3, eor-1, dmd-3, unc-6, let-502, snf-10, try-5, daf-16, ain-1, wee-1.3, spe-27, egl-43,
sygl-1, him-8, spe-42, unc-52, let-607, rde-4, blmp-1, clc-2, pgl-3, tiar-1, ceh-20, ccf-1, vit-2, bas-1, nmy-2, lin-46, ins-1, pfk-1.2, spe-12, spe-4, mec-3, spe-43, plep-1, mau-2, vbh-1,
kri-1, gld-1, dop-2, gly-13, mab-5, ugt-63

Set: hermaphrodite
